Relations of Saccharomyces cerevisiae RTN1 in curated interaction databases, through Pathway Commons

RTN1 interacts with ADH1 (IntAct) [PMID 16429126]; CBR1 (BioGRID) [PMID 27129769]; COQ9 (BioGRID) [PMID 28539364]; COX20 (BioGRID) [PMID 27550809]; DPM1 (BioGRID) [PMID 27129769]; DSN1 (BioGRID) [PMID 21107429]; ENO2 (BioGRID) [PMID 22940862]; EPT1 (IntAct) [PMID 28183979]; FTH1 (IntAct) [PMID 28183979]; HMG2 (BioGRID) [PMID 28077573]; LNP1 (IntAct/BioGRID) [PMID 22729086]; LSP1 (BioGRID) [PMID 27129769]; NDC1 (BioGRID) [PMID 22798490, 26041935]; PRC1 (IntAct) [PMID 16554755]; RPN1 (BioGRID) [PMID 18757749]; RTN2 (BioGRID) [PMID 16002643]; SSA1 (IntAct/BioGRID) [PMID 16429126, 19536198, 22940862, 23217712, 26217697]; SSA2 (IntAct/BioGRID) [PMID 16429126, 19536198, 22940862]; TAF9 (IntAct) [PMID 21734642]; TOM1 (BioGRID) [PMID 27552055].